# FOXR1 (forkhead box R1)

Organism: Homo sapiens
Source: ChEA3 tissue library, muscle
Content: genes co-expressed with the factor in samples of this tissue

Co-expressed genes (300):
TPRX1, CTD-2132H18.5, PRAMEF9, PRAMEF33, PRAMEF26, KHDC1L, RFPL2, NT5C1B-RDH14, SLC34A2, RFPL1, RP11-366M4.8, CTB-25J19.1, NEUROG2, TRIM51CP, PRAMEF13, TRIM43, CCNA1, KHDC1P1, PRAMEF15, PRAMEF36P, TRIM64FP, RP11-60C6.8, ZNF296, TRIM51BP, TRIM49C,
PNP, FAM90A27P, RP11-366M4.14, RP11-321E2.13, TRIM43B, KRT19P1, RP11-56P9.4, RP11-432M8.17, PRAMEF25, RP11-554D14.4, TRIM43CP, PRAMEF8, NT5C1B, TRIM64, FAM90A28P, AC073135.2, FRG2B, RP11-257K9.8, RP11-265D19.6, TPRX2, HNRNPCL2, TRIM51, CTC-360J11.5, TRIM53CP, NLRP4,
RP11-123G9.1, RP11-60C6.5, MBD3L5, NXF1, ZSCAN5C, KLF18, STARP1, RFPL4B, FAM90A25P, RP11-432M8.2, TRIM48, AC073135.3, PRAMEF20, TRIM51EP, ALYREF, RFPL3S, ZSCAN4, C1DP2, HNRNPCL3, PRAMEF28P, PRAMEF6, PRR23D2, ZNF705EP, RPL7P35, ZSCAN5DP,
ZNF280A, PRR23D1, RP11-432M8.11, TRIM51DP, TRIM49B, DNTT, PRAMEF14, CTC-360J11.6, CTC-512J14.5, RP11-432M8.13, RP11-60C6.6, RP11-440D17.5, RP11-432M8.8, PRSS58, DEFB119, PRAMEF5, FRG2, ZNF217, PRAMEF12, RP11-506B6.7, ZNF705A, RP11-56P9.11, KDM4E, RBBP6, RP11-313I2.10,
PRAMEF17, ALPG, ODC1, SIAH1, ATP5PBP3, MBD3L2, TRIM51HP, PRAMEF1, LEUTX, CTD-2325A15.3, DUXA, DUSP21, FRG2EP, DPPA3, SSU72L5, KLF17, RP11-321E2.6, FAM90A2P, RFPL3, RP11-321E2.5, RP11-735A19.2, AC004870.5, MBD3L3, HNRNPCL1, TRIM51FP,
SSU72L4, PRAMEF11, RP11-432M8.9, RP11-707M1.9, C1DP3, ZNF705D, TRIM53BP, TRIM51G, PRAMEF10, GTF2F1, FAM90A17, RBMXP4, PRAMEF22, AL008723.1, ZSCAN5B, TRIM64EP, PRAMEF34P, RP11-360K13.2, TAF4B, TRIM53AP, AL031601.4, FRG2C, RP11-72M10.5, RP11-366M4.19, SNAI1P1,
RP11-107P7.1, PRELID3BP4, SSU72L2, PRAMEF18, SPANXN3, ZNF679, TFIP11, RP11-738O11.9, INSM1, DBR1, ZNHIT6, TRIM64B, RP11-351I21.7, CKBP1, EOMES, ATP5PBP7, PRAMEF7, B3GALNT2P1, CLEC17A, ZNF551, PRELID3BP6, SRSF8, RP11-63E5.1, FAM90A10, RP11-313I2.7,
ZNF705G, RP11-1236K1.8, HMGB3P23, C1DP4, PRAMEF30P, RP11-357K9.2, CTC-287O8.1, RP11-1217F2.22, TRIM49D1, NFYA, PRAMEF27, RP11-1195F20.7, KRT8P50, RP11-432M8.3, BRDTP1, RP11-321E2.11, RP11-72M10.8, SPTY2D1, BECN2, ZNF214, BHLHE22, PRAMEF2, CTR9, PTP4A1, FAHD2P1,
TRIM49D2, PHB1P11, ZNF735, ZIM3, OR2B6, FAM90A9, RP11-435F17.3, AC018892.8, CTB-14A14.2, RP11-321E2.10, H1-6, PRAMEF4, RP11-440D17.1, PSPN, RP11-471N19.1, SLC10A4, RP11-219H23.2, EEF1A1P36, USP17L8, FBXO33, AC009237.4, OR2W6P, RP11-88I21.1, RP11-456P18.2, RP11-432M8.19,
RP11-707M1.7, FAM90A23, RP11-10F11.3, ARC, SETP21, USP29, KLHL15, PRAMEF32P, PRAMEF35P, FOXO1B, SIRT1, MED26, PIGHP1, MAP2K4P1, CT476828.11, CT476828.22, AC084121.17, RP11-365H23.1, RP11-292I17.1, TRIM49, RP11-163O19.16, SYNJ1, SRRT, TAS2R2, SPANXN5,
FAM90A13, RP11-314N2.2, SPAG11A, UBTFL7, RP11-72M10.2, FAM90A7, UBTFL6, DDIAS, SPMAP2, SOX9, RP1-131F15.2, PRR20A, PRR20B, PRR20D, PRR20E, FRG2FP, FAM218A, TRIM36, TRIM64DP, RP1-102E24.6, PRR20C, OXSR1, RFPL4A, RP11-358N4.6, SSU72L6,
YTHDC1, FTLP16, ALG1L9P, TRIM60, RP11-432M8.12, AVPI1, ZNF705B, PRELID3BP7, SCB-64M4.1, RP11-680E19.2, CDKN2AIP, USP17L7, TRIM64C, FAM90A15, DEFB103A, UBE2FP1, LIPF, PIN1P1, EIF4A3, TRPC5OS, DPPA3P2, UTS2, UBTFL1, DUXB, EMBP1
